microRNA set: histone H2B acetylation
Species: Homo sapiens
Database: miEAA, miRPathDB GO Biological process mature

microRNAs (2):
hsa-miR-149-5p, hsa-miR-30c-5p
